# SLC6A13

Organism: Homo sapiens
Source: Harmonizome dataset Pathway Commons Protein-Protein Interactions
Set type: interacting protein
Association: protein-protein associations from low-throughput or high-throughput protein-protein interaction data
Measurement: association by data aggregation

solute carrier family 6 (neurotransmitter transporter), member 13.  (NCBI Entrez Gene Database, 6540)

Genes (14):
GRIN1 ATXN1 ACTN2 AKAP9 GRIN2B NEFL CAMK2B GRIN2A CAMK2G GRIN2C CAMK2A DLG4 CAMK2D GRIN2D

Link: http://www.ncbi.nlm.nih.gov/gene/6540
